Organism: Homo sapiens
Source: Harmonizome dataset NURSA Protein Complexes
Set type: protein complex
Association: protein-protein complex associations by identification of protein in complex recovered using IP-MS
Measurement: protein complex by immuno-precipitation followed by mass spectrometry

Genes (50):
- ACAD10 (acyl-CoA dehydrogenase family member 10)
- ANXA2 (annexin A2)
- B3GLCT (beta 3-glucosyltransferase)
- BDP1 (BDP1 general transcription factor IIIB subunit)
- BLZF1 (basic leucine zipper nuclear factor 1)
- CACNA2D2 (calcium voltage-gated channel auxiliary subunit alpha2delta 2)
- CHD4 (chromodomain helicase DNA binding protein 4)
- CIMIP5 (ciliary microtubule inner protein 5)
- CNTLN (centlein)
- DCD (dermcidin)
- DSP (desmoplakin)
- EEF1A1 (eukaryotic translation elongation factor 1 alpha 1)
- EEF1A2 (eukaryotic translation elongation factor 1 alpha 2)
- EFCAB5 (EF-hand calcium binding domain 5)
- EPPK1 (epiplakin 1)
- FILIP1 (filamin A interacting protein 1)
- GALNT4 (polypeptide N-acetylgalactosaminyltransferase 4)
- GRIP2 (glutamate receptor interacting protein 2)
- H4C1 (H4 clustered histone 1)
- HSPA1B (heat shock protein family A (Hsp70) member 1B)
- HSPA5 (heat shock protein family A (Hsp70) member 5)
- HSPA6 (heat shock protein family A (Hsp70) member 6)
- HSPA8 (heat shock protein family A (Hsp70) member 8)
- JMJD7-PLA2G4B (JMJD7-PLA2G4B readthrough)
- JUP (junction plakoglobin)
- KCNJ3 (potassium inwardly rectifying channel subfamily J member 3)
- KIF13A (kinesin family member 13A)
- LCA5L (lebercilin LCA5 like)
- LILRB2 (leukocyte immunoglobulin like receptor B2)
- LMNA (lamin A/C)
- LSR (lipolysis stimulated lipoprotein receptor)
- MAP4K4 (mitogen-activated protein kinase kinase kinase kinase 4)
- MFAP3L (microfibril associated protein 3 like)
- MTUS1 (microtubule associated scaffold protein 1)
- NPM1 (nucleophosmin 1)
- PKP1 (plakophilin 1)
- PLEKHG3 (pleckstrin homology and RhoGEF domain containing G3)
- RGL3 (ral guanine nucleotide dissociation stimulator like 3)
- RUVBL2 (RuvB like AAA ATPase 2)
- SLC35F3 (solute carrier family 35 member F3)
- SNRPN (small nuclear ribonucleoprotein polypeptide N)
- SPHKAP (SPHK1 interactor, AKAP domain containing)
- STX11 (syntaxin 11)
- TAF1B (TATA-box binding protein associated factor, RNA polymerase I subunit B)
- TUBA3E (tubulin alpha 3e)
- TUBB (tubulin beta class I)
- UBA52 (ubiquitin A-52 residue ribosomal protein fusion product 1)
- UBQLN1 (ubiquilin 1)
- XRCC6 (X-ray repair cross complementing 6)
- YWHAE (tyrosine 3-monooxygenase/tryptophan 5-monooxygenase activation protein epsilon)

Set: SC-22811 (PLAGL1)
